Organism: Dictyostelium discoideum
Source: Gene Ontology annotations
Aspect: molecular function
Evidence codes: IBA biological aspect of ancestor; IEA electronic annotation; ISS sequence or structural similarity

Genes annotated directly (2):
- sglB (S1P lyase): enables, IEA
- sglA (S1P lyase): enables, IEA; IBA; ISS PMID:11566853

GO term: sphinganine-1-phosphate aldolase activity
Catalysis of the reaction: sphinganine 1-phosphate = phosphoethanolamine + palmitaldehyde.
Identifier: GO:0008117
Parent terms: is a aldehyde-lyase activity
